# FOXN2 (forkhead box N2)

Organism: Homo sapiens
Source: ChEA3 tissue library, colon
Content: genes co-expressed with the factor in samples of this tissue

Co-expressed genes (300):
RLF, ZBTB11, KLHL15, MEX3C, CHD1, RLIM, ZBTB6, RBM27, TENT4B, ZNF92, FNIP1, SREK1IP1, AMD1, G3BP2, CCNT1, RANBP6, PPP4R2, DDX3X, ATP6V1C1, AP1G1, HSF2, SMCR8, DIS3, CNTF, ATP6V1A,
MED13, MOB1A, CCSAP, SDE2, RYBP, BAZ1A, UHMK1, CCSER1, GPR75, DIPK2A, NUFIP2, RANBP2, ZNF597, GAS2L3, FBXO33, ZC3HAV1, GABPA, EXOC8, ZSCAN12P1, DBR1, CLTC, NKRF, AASDH, DCDC2B, NUP153,
PPIL4, GAPVD1, TAF4B, TBC1D15, KBTBD8, AGFG1, DDX6, MASTL, SLCO1B7, CCNC, PUM1, TRAPPC8, GPBP1, MORC3, BLTP3B, UBA6, SPAST, UBQLN1, BZW1P2, ZNF184, ARPP19, WAPL, HPS5, INTS2, TOPORS,
TNKS2, SIRT1, RP11-632K20.7, ZNF24, NOCT, SPATA31H1, MED1, ZNF800, XPO1, CHD8, POLG2, LIN54, SPTY2D1, SMG1P2, RC3H2, POLR1F, NIPA1, ZBED6, TGS1, ZMYM5, RNF133, LMAN1, HBS1L, MAP3K2, BPNT2,
DNAI2, AHCTF1, HSPA4, RP11-849F2.7, YME1L1, GTF2B, ZBTB41, TMX2P1, RBBP5, SLC38A2, RBBP6, SUCO, TFRC, EAF1, SMARCA5, ZNF644, FAM117B, BRAF, TWF1P1, APPBP2, YOD1, FBXO28, ZNF143, DCP2, AFF4,
ZNF776, RNMT, FASTKD5, SMU1, TMEM81, ZKSCAN4, MIMS1, SAMD8, RBAK, HTR5BP, YTHDC1, RAPGEF6, ZNF670, PPP2R2A, DNAJA1, PLLP, PIKFYVE, RNF148, LRRC37A15P, TEX10, UBXN7, SNX16, PIP5K1A, RP11-174O3.1, STK26,
KAT6A, TNFRSF10D, AL513412.1, ATG16L1, RSBN1, MSH4, SLC7A5P1, CCNB1IP1P1, ABCE1, RP11-125O5.2, RP11-113K21.3, PURB, RNF139, LATS1, CAND1, MIB1, ANKRD13C, GPR156, CSDE1, AC024937.2, GZF1, ARHGAP5, MARCHF7, RRN3, ADNP2,
FBXL3, PTBP3, MATR3, CUL2, KIF5B, VCPIP1, ZNF443, CBL, CHML, MALT1, SENP3-EIF4A1, WDR43, TNPO1, WDR75, MOB1B, KRTDAP, DYRK1A, ADAM17, RPL4P6, SETX, CCDC121, BZW1, SOCS5, CFAP45, ERCC6L,
CD55, FNDC7, WDR44, YWHAQP7, KLHL8, RPSAP52, LRRC58, CUL3, NUP58, RP11-456P18.2, DCPH1, ICE1, ASB10, CFAP161, WDR49, AC125232.1, USP32, KLHL24, SLC25A32, WDR47, ULBP3, TCF20, LARP4, ALLC, NUP210L,
TBK1, AL022067.1, INO80, ETF1, SBNO1, VRK1, CDK19, ZBTB34, CDC40, SELENOI, CRKL, PCDHAC1, CCDC62, BACH1, KBTBD7, RP11-959F10.6, OR4D2, RB1CC1, BRWD3, PKDREJ, NAA15, PAPOLA, PPP1R15B, RP11-102M11.1, GNPDA2,
PMS2P6, ZNF616, ZC3H11A, EIF4B, NEMP1, JARID2, FANCM, AC107982.4, BRAP, SMG8, SIKE1, AC090286.2, POLH, PLD6, ZFX, ZMYM1, AC016831.6, TIPARP, CFAP53, RP11-29H23.5, PCF11, TRIM33, COPB1, KDM6A, CPNE3,
RP11-1035H13.3, BNIP2, CYP2U1, TULP4, SPATA22, VHLL, CCDC138, NAB1, RP11-723O4.3, DHX9, HSPD1P10, THAP12, ARG2, USP38, ADAM5, TASOR, OSBPL8, BCLAF1, ATP6V1E2, SLC25A20P1, IFNWP2, GUCY2D, RHOT1P3, NKIRAS1, CNOT1
